Organism: Homo sapiens
Source: Enrichr library PFOCR Pathways 2023
Set type: genes read from a pathway figure of a published paper
Resource: https://pfocr.wikipathways.org/

Genes (13):
- CD14 (CD14 molecule)
- CD19 (CD19 molecule)
- CD22 (CD22 molecule)
- CD24 (CD24 molecule)
- CD33 (CD33 molecule)
- CD34 (CD34 molecule)
- CD4 (CD4 molecule)
- CD44 (CD44 molecule (IN blood group))
- CD7 (CD7 molecule)
- CDA (cytidine deaminase)
- CDS1 (CDP-diacylglycerol synthase 1)
- IL3 (interleukin 3)
- TPO (thyroid peroxidase)

Gene set: PMC6566080 F8
Study: PMC6566080
